Set: keratoacanthoma
Species: Homo sapiens
Database: Harmonizome dataset GeneRIF Biological Term Annotations
Set type: biological term
Association: gene-biological term associations from literature-supported statements describing functions of genes
Measurement: association by literature curation

Genes (19):
- AREG (amphiregulin)
- BCL2L1 (BCL2 like 1)
- CCND1 (cyclin D1)
- CD44 (CD44 molecule (IN blood group))
- CDKN2A (cyclin dependent kinase inhibitor 2A)
- CTNNB1 (catenin beta 1)
- EGFR (epidermal growth factor receptor)
- FLG (filaggrin)
- IKBKG (inhibitor of nuclear factor kappa B kinase regulatory subunit gamma)
- MKI67 (marker of proliferation Ki-67)
- MYC (MYC proto-oncogene, bHLH transcription factor)
- S100A7 (S100 calcium binding protein A7)
- S100A9 (S100 calcium binding protein A9)
- SDC1 (syndecan 1)
- SLC2A1 (solute carrier family 2 member 1)
- TERT (telomerase reverse transcriptase)
- TGFA (transforming growth factor alpha)
- THBS1 (thrombospondin 1)
- TP53 (tumor protein p53)
